# myeloid cell differentiation

Organism: Sus scrofa
Source: Gene Ontology annotations
Aspect: biological process
Evidence codes: IBA biological aspect of ancestor; IEA electronic annotation

The process in which a relatively unspecialized myeloid precursor cell acquires the specialized features of any cell of the myeloid leukocyte, megakaryocyte, thrombocyte, or erythrocyte lineages.

Genes annotated directly (6):
- CEBPA (CCAAT enhancer binding protein alpha): involved in, IBA; IEA
- CEBPE (CCAAT enhancer binding protein epsilon): involved in, IBA
- CSF2 (colony stimulating factor 2): involved in, IBA
- LOC106504268 (protein kinase cAMP-dependent X-linked catalytic subunit): involved in, IEA
- NBEAL2 (neurobeachin like 2): involved in, IEA
- ZFPM1 (zinc finger protein, FOG family member 1): involved in, IEA

Further genes annotated to more specific terms (122):
A0A287BS91, ABCB10, AHSP, ALAS2, APP, ARID3C, ATP5IF1, BATF, BATF2, BATF3, BLVRB, BMP2, CAMK4, CASP3, CCN4, CD4, CD81, CDIN1, CEBPG, CLEC1B, CLPB, CSF1, CSF1R, CSF3, DCSTAMP,
DMTN, DYRK3, EFNA2, EPHA2, EPO, F1RII5, F2RL1, FARP2, FLVCR1, GAB2, GATA1, GATA3, GLO1, GP1BB, GPR183, HBA, HBB, HBE1, HBM, HBQ1, HBZ, HCLS1, HSPA9, IFNG, IKZF1,
IL31RA, IL33R, IL4, IREB2, ITGB1, JAK2, KCNQ1, KDM1A, KIT, KMT2E, LEF1, LOC110259958, LYAR, MAF, MED1, MEF2C, MFHAS1, MIMS2, MPIG6B, MPL, MXRA7, MYH9, NEMP1, NPM1, NR3C1,
NRROS, OCSTAMP, OSCAR, OSTM1, P02009, P04246, P2RX5, PIP4K2A, PIR, PLEK2, PRTN3, PTPRJ, QKI, RACGAP1, RCOR1, RPS14, RXRA, SBNO2, SELENOW, SH2B3, SH3PXD2A, SLC1A5, SLC25A38, SLC25A5, SMIM1,
SNX10, STAT5A, TAL1, TCTA, TENT4B, TF, TFRC, THOC5, THPO, TNFRSF11A, TNFSF11, TPM4, TRAF6, TSPO2, TUBB1, TYROBP, UBD, UCP2, UFL1, VEGFA, VPS54, ZBTB7A

Identifier: GO:0030099
Parent terms: is a cell differentiation; part of hemopoiesis
Child terms with annotated genes: myeloid leukocyte differentiation (65); erythrocyte differentiation (52); megakaryocyte differentiation (13); platelet formation (11); myeloid cell development (30)
